Organism: Homo sapiens
Source: miEAA, NPInter mature

microRNAs (40):
- hsa-miR-129-2-3p
- hsa-miR-4326
- hsa-miR-3139
- hsa-miR-578
- hsa-miR-129-5p
- hsa-miR-381-3p
- hsa-miR-1284
- hsa-miR-670-5p
- hsa-miR-4307
- hsa-miR-499a-3p
- hsa-miR-409-3p
- hsa-miR-380-3p
- hsa-miR-2054
- hsa-miR-300
- hsa-miR-26a-1-3p
- hsa-miR-138-2-3p
- hsa-miR-26a-2-3p
- hsa-miR-139-3p
- hsa-miR-9-5p
- hsa-miR-1237-3p
- hsa-miR-328-3p
- hsa-miR-433-3p
- hsa-miR-3182
- hsa-miR-643
- hsa-miR-615-3p
- hsa-miR-326
- hsa-miR-6893-3p
- hsa-miR-576-3p
- hsa-miR-33a-3p
- hsa-miR-1283
- hsa-miR-370-3p
- hsa-miR-105-3p
- hsa-miR-375-3p
- hsa-miR-331-3p
- hsa-miR-485-3p
- hsa-miR-103a-2-5p
- hsa-miR-330-3p
- hsa-miR-96-5p
- hsa-miR-590-3p
- hsa-miR-1248

microRNA set: OGG1
